Organism: Mus musculus
Source: miEAA, miRPathDB GO Biological process mature

microRNAs (13):
mmu-miR-135a-5p, mmu-miR-135b-5p, mmu-miR-23a-3p, mmu-miR-23b-3p, mmu-miR-34c-5p, mmu-miR-449a-5p, mmu-miR-449b, mmu-miR-449c-5p, mmu-miR-503-5p, mmu-miR-511-5p, mmu-miR-532-5p, mmu-miR-582-5p, mmu-miR-664-3p

microRNA set: branching involved in mammary gland duct morphogenesis
